Organism: Drosophila melanogaster
Source: Alliance of Genome Resources disease annotations
Evidence codes: IEA electronic annotation

Associated genes (2):
- btl (breathless): implicated via orthology, IEA based on FGFR1 (Hsa)
- htl (heartless): implicated via orthology, IEA based on FGFR1 (Hsa)

Disease: hypogonadotropic hypogonadism 2 with or without anosmia
A hypogonadotropic hypogonadism that has material basis in heterozygous mutation in the FGFR1 gene on chromosome 8p11, sometimes in association with mutation in other genes.
Identifier: DOID:0090083
Synonyms: HH2; KAL2; Kallmann syndrome 2
Parent terms: is a autosomal dominant disease; is a hypogonadotropic hypogonadism; is a Kallmann syndrome
